# PFAPA syndrome

Organism: Homo sapiens
Source: Rat Genome Database disease ontology annotations
Evidence codes: IAGP association of genotype and phenotype

An autoimmune disease that is characterized by recurrent febrile episodes associated with aphthous stomatitis, pharyngitis and cervical adenitis.

Genes annotated directly (1):
- NOD2 (nucleotide binding oligomerization domain containing 2): IAGP PMID:21914217

Identifier: DOID:0081451
Synonyms: Marshall syndrome with periodic fever; periodic fever and aphthous stomatitis with pharyngitis and cervical adenitis; Periodic fever and aphthous stomatitis with pharyngitis and cervical adenitis syndrome; Periodic fever and aphthous stomatitis with pharyngitis and cervical lymphadenitis syndrome; periodic fever, aphthous stomatitis, pharyngitis and adenitis; periodic fever-aphtous stomatitis-pharyngitis-adenopathy syndrome
Parent terms: is a autoimmune disease; is a Fever; is a Hereditary Autoinflammatory Diseases
